neurogenic placode
Mus musculus, Alliance of Genome Resources curated wild-type expression

Identifier: EMAPA:36754
Parent terms: is a cranial placode
Child terms with annotated genes: otic placode (79); trigeminal placode (10); epibranchial placode (20)
Aspect: anatomical structure

Genes expressed here (2):
- Sox10 (SRY (sex determining region Y)-box 10): (TS15, RNA in situ) PMID:24315854
- Tubb3 (tubulin, beta 3 class III): (TS15, immunohistochemistry) PMID:8906497

Further genes annotated to more specific terms (92):
Acvr1, Akr1a1, Apcdd1, App, Ascl1, Bmp7, Bmpr1b, Ccnd1, Cdh1, Cdkn1a, Cldn4, Col2a1, Crabp1, Crabp2, Ctnnb1, Cyp26c1, Dact2, Dlg1, Dll1, Dlx3, Dlx5, Dlx6, Eftud2, Epha4, Etl4,
Eya1, Eya2, Fgf10, Fgf15, Fgf16, Fgf3, Fgf4, Fgf8, Fgfr1, Fgfr2, Fgfr3, Firre, Flrt3, Fut4, Fzd1, Fzd8, Gata3, Gja1, Glis3, Gpx4, Hes1, Hmga2, Hmx3, Isl1, Itga4,
Lef1, Lfng, Lin28a, Lmo4, Lmx1a, Lrrtm1, Mab21l2, Meis2, Mir376a, Mir376b, Mki67, Mterf4, Ncam1, Neurod1, Neurog1, Neurog2, Nhlh1, Nhlh2, Notch1, Nr2f1, Nr2f2, Ntn1, Pax2, Pax8, Phox2a,
Phox2b, Ran, Rbp1, Shisa2, Shox2, Six1, Slc26a9, Slitrk6, Sox2, Sox9, Stmn2, Tbx1, Tbx2, Tenm3, Ttll6, Wfdc2, Wnt6
